GOBP_NEUROPEPTIDE_SIGNALING_PATHWAY
Homo sapiens, MSigDB 2026.2.Hs, GO biological process

neuropeptide signaling pathway

Exact source: GO:0007218

Members (105):
- ADCYAP1 (adenylate cyclase activating polypeptide 1)
- AGRP (agouti related neuropeptide)
- BRS3 (bombesin receptor subtype 3)
- CCKBR (cholecystokinin B receptor)
- CMKLR2 (chemerin chemokine-like receptor 2)
- CPE (carboxypeptidase E)
- CRH (corticotropin releasing hormone)
- CYSLTR1 (cysteinyl leukotriene receptor 1)
- CYSLTR2 (cysteinyl leukotriene receptor 2)
- ECEL1 (endothelin converting enzyme like 1)
- ECRG4 (ECRG4 augurin precursor)
- GAL (galanin and GMAP prepropeptide)
- GALR1 (galanin receptor 1)
- GALR2 (galanin receptor 2)
- GALR3 (galanin receptor 3)
- GLRA1 (glycine receptor alpha 1)
- GLRA2 (glycine receptor alpha 2)
- GLRB (glycine receptor beta)
- GNAI1 (G protein subunit alpha i1)
- GNAQ (G protein subunit alpha q)
- GPR139 (G protein-coupled receptor 139)
- GPR143 (G protein-coupled receptor 143)
- GPR149 (G protein-coupled receptor 149)
- GPR171 (G protein-coupled receptor 171)
- GPR37 (G protein-coupled receptor 37)
- GPR83 (G protein-coupled receptor 83)
- GPR84 (G protein-coupled receptor 84)
- GRP (gastrin releasing peptide)
- GRPR (gastrin releasing peptide receptor)
- HCRT (hypocretin neuropeptide precursor)
- HCRTR1 (hypocretin receptor 1)
- HCRTR2 (hypocretin receptor 2)
- KISS1R (KISS1 receptor)
- LTB4R (leukotriene B4 receptor)
- LTB4R2 (leukotriene B4 receptor 2)
- MC1R (melanocortin 1 receptor)
- MC2R (melanocortin 2 receptor)
- MC3R (melanocortin 3 receptor)
- MC4R (melanocortin 4 receptor)
- MC5R (melanocortin 5 receptor)
- MCHR1 (melanin concentrating hormone receptor 1)
- MCHR2 (melanin concentrating hormone receptor 2)
- NMB (neuromedin B)
- NMBR (neuromedin B receptor)
- NMU (neuromedin U)
- NMUR1 (neuromedin U receptor 1)
- NMUR2 (neuromedin U receptor 2)
- NPBWR1 (neuropeptides B and W receptor 1)
- NPBWR2 (neuropeptides B and W receptor 2)
- NPFF (neuropeptide FF-amide peptide precursor)
- NPFFR1 (neuropeptide FF receptor 1)
- NPFFR2 (neuropeptide FF receptor 2)
- NPPA (natriuretic peptide A)
- NPPB (natriuretic peptide B)
- NPS (neuropeptide S)
- NPSR1 (neuropeptide S receptor 1)
- NPVF (neuropeptide VF precursor)
- NPY (neuropeptide Y)
- NPY1R (neuropeptide Y receptor Y1)
- NPY2R (neuropeptide Y receptor Y2)
- NPY4R (neuropeptide Y receptor Y4)
- NPY4R2 (neuropeptide Y receptor Y4-2)
- NPY5R (neuropeptide Y receptor Y5)
- NPY6RP (neuropeptide Y receptor Y6, pseudogene)
- NTS (neurotensin)
- NTSR1 (neurotensin receptor 1)
- NTSR2 (neurotensin receptor 2)
- NXPH2 (neurexophilin 2)
- NXPH3 (neurexophilin 3)
- NXPH4 (neurexophilin 4)
- OPRD1 (opioid receptor delta 1)
- OPRK1 (opioid receptor kappa 1)
- OPRL1 (opioid related nociceptin receptor 1)
- OPRM1 (opioid receptor mu 1)
- PDYN (prodynorphin)
- PENK (proenkephalin)
- PNOC (prepronociceptin)
- PPY (pancreatic polypeptide)
- PRLHR (prolactin releasing hormone receptor)
- PROKR1 (prokineticin receptor 1)
- PROKR2 (prokineticin receptor 2)
- PTGDR2 (prostaglandin D2 receptor 2)
- PTH2 (parathyroid hormone 2)
- PYY (peptide YY)
- PYY3 (peptide YY 3 (pseudogene))
- QRFP (pyroglutamylated RFamide peptide)
- QRFPR (pyroglutamylated RFamide peptide receptor)
- RAPGEF2 (Rap guanine nucleotide exchange factor 2)
- RELA (RELA proto-oncogene, NF-kB subunit)
- RXFP3 (relaxin family peptide receptor 3)
- RXFP4 (relaxin family peptide/INSL5 receptor 4)
- SCG5 (secretogranin V)
- SORCS1 (sortilin related VPS10 domain containing receptor 1)
- SORCS2 (sortilin related VPS10 domain containing receptor 2)
- SORCS3 (sortilin related VPS10 domain containing receptor 3)
- SORL1 (sortilin related receptor 1)
- SSTR1 (somatostatin receptor 1)
- SSTR2 (somatostatin receptor 2)
- SSTR3 (somatostatin receptor 3)
- SSTR4 (somatostatin receptor 4)
- SSTR5 (somatostatin receptor 5)
- TACR1 (tachykinin receptor 1)
- TACR3 (tachykinin receptor 3)
- UCN (urocortin)
- UTS2R (urotensin 2 receptor)
